Organism: Homo sapiens
Source: miEAA, HMDD precursor

microRNAs (1):
- hsa-mir-21

microRNA set: X-linked Alport Syndrome
